Gene set: homophilic cell adhesion via plasma membrane adhesion molecules
Species: Homo sapiens
Database: Harmonizome dataset GO Biological Process Annotations
Description: The attachment of a plasma membrane adhesion molecule in one cell to an identical molecule in an adjacent cell. (Gene Ontology, GO_0007156)
Link: http://amigo.geneontology.org/amigo/term/GO:0007156
Set type: biological process
Association: gene-biological process associations from curated gene annotations
Measurement: association by literature curation

Genes (140):
AMIGO1 AMIGO2 CADM1 CADM3 CD84 CDH1 CDH10 CDH11 CDH12 CDH13 CDH15 CDH16 CDH17 CDH18 CDH19 CDH2 CDH20 CDH22 CDH23 CDH24 CDH26 CDH3 CDH4 CDH5 CDH6
CDH7 CDH8 CDH9 CDHR1 CDHR2 CDHR3 CDHR4 CDHR5 CEACAM1 CELSR1 CELSR2 CELSR3 CLSTN1 CLSTN2 CLSTN3 DCHS1 DCHS2 DSC1 DSC2 DSC3 DSCAML1 DSG1 DSG2 DSG3 DSG4
ESAM FAT1 FAT2 FAT3 FAT4 FREM2 IGSF9 IGSF9B ITGB1 L1CAM MPZL2 NECTIN1 NECTIN2 NECTIN3 NPTN PCDH1 PCDH10 PCDH11X PCDH11Y PCDH12 PCDH15 PCDH17 PCDH18 PCDH19 PCDH20
PCDH7 PCDH8 PCDH9 PCDHA1 PCDHA10 PCDHA11 PCDHA12 PCDHA13 PCDHA2 PCDHA3 PCDHA4 PCDHA5 PCDHA6 PCDHA7 PCDHA8 PCDHA9 PCDHAC1 PCDHAC2 PCDHB1 PCDHB10 PCDHB11 PCDHB12 PCDHB13 PCDHB14 PCDHB15
PCDHB16 PCDHB2 PCDHB3 PCDHB4 PCDHB5 PCDHB6 PCDHB7 PCDHB8 PCDHB9 PCDHGA1 PCDHGA10 PCDHGA11 PCDHGA12 PCDHGA2 PCDHGA3 PCDHGA4 PCDHGA5 PCDHGA6 PCDHGA7 PCDHGA8 PCDHGA9 PCDHGB1 PCDHGB2 PCDHGB3 PCDHGB4
PCDHGB5 PCDHGB6 PCDHGB7 PCDHGC3 PCDHGC4 PCDHGC5 PIK3CB PKD1 PTPRM PTPRT RET ROBO1 ROBO2 TENM3 TRO
